# 18778486-TableS3

Organism: Homo sapiens
Source: Harmonizome dataset GeneSigDB Published Gene Signatures
Set type: PubMedID
Association: gene-PubMedID associations by PubMedID of publication reporting gene signature
Measurement: association by data aggregation

Genes (45):
- DIAPH3 (diaphanous related formin 3)
- ADGRG6 (adhesion G protein-coupled receptor G6)
- TGFB3 (transforming growth factor beta 3)
- DCK (deoxycytidine kinase)
- PLAAT1 (phospholipase A and acyltransferase 1)
- DTL (denticleless E3 ubiquitin protein ligase adapter)
- SERF1A (small EDRK-rich factor 1A)
- CENPA (centromere protein A)
- FGF18 (fibroblast growth factor 18)
- MMP9 (matrix metallopeptidase 9)
- TMEM74B (transmembrane protein 74B)
- AP2B1 (adaptor related protein complex 2 subunit beta 1)
- ORC6 (origin recognition complex subunit 6)
- LPCAT1 (lysophosphatidylcholine acyltransferase 1)
- RFC4 (replication factor C subunit 4)
- IGFBP5 (insulin like growth factor binding protein 5)
- ECI2 (enoyl-CoA delta isomerase 2)
- UCHL5 (ubiquitin C-terminal hydrolase L5)
- EXOC1 (exocyst complex component 1)
- EGLN1 (egl-9 family hypoxia inducible factor 1)
- GSTM3 (glutathione S-transferase mu 3)
- NDC80 (NDC80 kinetochore complex component)
- CCNE2 (cyclin E2)
- BBC3 (BCL2 binding component 3)
- NUSAP1 (nucleolar and spindle associated protein 1)
- ECT2 (epithelial cell transforming 2)
- ESM1 (endothelial cell specific molecule 1)
- GMPS (guanosine monophosphate synthase)
- STK32B (serine/threonine kinase 32B)
- ALDH4A1 (aldehyde dehydrogenase 4 family member A1)
- COL4A2 (collagen type IV alpha 2 chain)
- TSPYL5 (TSPY like 5)
- MS4A7 (membrane spanning 4-domains A7)
- MELK (maternal embryonic leucine zipper kinase)
- SLC2A3 (solute carrier family 2 member 3)
- PALM2AKAP2 (PALM2 and AKAP2 fusion)
- OXCT1 (3-oxoacid CoA-transferase 1)
- CMC2 (C-X9-C motif containing 2)
- SNX9 (sorting nexin 9)
- CDC42BPA (CDC42 binding protein kinase alpha)
- NMU (neuromedin U)
- PITRM1 (pitrilysin metallopeptidase 1)
- SCUBE2 (signal peptide, CUB domain and EGF like domain containing 2)
- GNAZ (G protein subunit alpha z)
- MCM6 (minichromosome maintenance complex component 6)

Study: PMID:18778486
Link: http://genesigdb.org/genesigdb/signaturedetail.jsp?signatureId=18778486-TableS3
